Organism: Homo sapiens
Source: Enrichr library Rummagene transcription factors
Set type: gene sets mined from supplementary tables of open-access papers
Resource: https://rummagene.com/

Genes (39):
- SSX2 (SSX family member 2)
- SPEN (spen family transcriptional repressor)
- SOCS1 (suppressor of cytokine signaling 1)
- SPINK1 (serine peptidase inhibitor Kazal type 1)
- SDHA (succinate dehydrogenase complex flavoprotein subunit A)
- SDHC (succinate dehydrogenase complex subunit C)
- SSX7 (SSX family member 7)
- SNCAIP (synuclein alpha interacting protein)
- SMAD4 (SMAD family member 4)
- SDHD (succinate dehydrogenase complex subunit D)
- SMAD2 (SMAD family member 2)
- SMARCB1 (SWI/SNF related BAF chromatin remodeling complex subunit B1)
- SPOP (speckle type BTB/POZ protein)
- SSX6P (SSX family member 6, pseudogene)
- SSX9P (SSX family member 9, pseudogene)
- RUNX1T1 (RUNX1 partner transcriptional co-repressor 1)
- SF3B1 (splicing factor 3b subunit 1)
- SRC (SRC proto-oncogene, non-receptor tyrosine kinase)
- SSX3 (SSX family member 3)
- SSX2B (SSX family member 2B)
- SOX2 (SRY-box transcription factor 2)
- SIK1 (salt inducible kinase 1)
- SETD2 (SET domain containing 2, histone lysine methyltransferase)
- STAG2 (STAG2 cohesin complex component)
- SMO (smoothened, frizzled class receptor)
- SSX1 (SSX family member 1)
- SSX8P (SSX family member 8, pseudogene)
- SSX4 (SSX family member 4)
- SOX9 (SRY-box transcription factor 9)
- SMAD3 (SMAD family member 3)
- SMARCA4 (SWI/SNF related BAF chromatin remodeling complex subunit ATPase 4)
- SRSF2 (serine and arginine rich splicing factor 2)
- SSX4B (SSX family member 4B)
- SSX5 (SSX family member 5)
- SETBP1 (SET binding protein 1)
- SND1 (staphylococcal nuclease and tudor domain containing 1)
- SLIT2 (slit guidance ligand 2)
- SPTA1 (spectrin alpha, erythrocytic 1)
- SDHB (succinate dehydrogenase complex iron sulfur subunit B)

Set: PMC6912064-CAM4-8-7669-s002.docx-0-RUNX1 RUNX1
Study: PMC6912064
